GO term: aldosterone biosynthetic process
Species: Canis lupus familiaris
Database: Gene Ontology annotations
Description: The chemical reactions and pathways resulting in the formation of aldosterone, a corticosteroid hormone that is produced by the zona glomerulosa of the adrenal cortex and regulates salt (sodium and potassium) and water balance.
Identifier: GO:0032342
Parent terms: is a C21-steroid hormone biosynthetic process; is a mineralocorticoid biosynthetic process; is a aldosterone metabolic process; is a primary alcohol biosynthetic process; is a ketone biosynthetic process; is a aldehyde biosynthetic process; is a olefinic compound biosynthetic process
Aspect: biological process
Evidence codes: IBA biological aspect of ancestor; IEA electronic annotation

Genes annotated directly (1):
- CYP11B1 (cytochrome P450 family 11 subfamily B member 1): involved in, IBA; IEA
